microRNA set: HK2
Species: Homo sapiens
Database: miEAA, miRTarBase mature

microRNAs (9):
- hsa-miR-98-5p
- hsa-miR-199a-5p
- hsa-miR-125b-5p
- hsa-miR-155-5p
- hsa-miR-143-3p
- hsa-miR-375-3p
- hsa-miR-484
- hsa-miR-181b-5p
- hsa-miR-125a-5p
